Relations of Homo sapiens ANKRD20A12P in curated interaction databases, through Pathway Commons

ANKRD20A12P interacts with HNRNPD (IntAct/BioGRID) [PMID 30021884]; UBE2E3 (IntAct) [PMID 19549727].